# positive regulation of microtubule polymerization

Organism: Homo sapiens
Source: Harmonizome dataset GO Biological Process Annotations 2025
Set type: biological process
Association: gene-biological process associations from curated gene annotations
Measurement: association by literature curation

Any process that activates or increases the frequency, rate or extent of microtubule polymerization. (Gene Ontology, GO_0031116)

Genes (31):
- CDK5RAP2 (CDK5 regulatory subunit associated protein 2)
- MECP2 (methyl-CpG binding protein 2)
- RPS3 (ribosomal protein S3)
- MAPRE1 (microtubule associated protein RP/EB family member 1)
- CAV3 (caveolin 3)
- SLAIN2 (SLAIN family member 2)
- AKAP9 (A-kinase anchoring protein 9)
- OCLN (occludin)
- CDK5R1 (cyclin dependent kinase 5 regulatory subunit 1)
- HSPA1B (heat shock protein family A (Hsp70) member 1B)
- CLIP1 (CAP-Gly domain containing linker protein 1)
- MAPT (microtubule associated protein tau)
- PKN1 (protein kinase N1)
- DCTN1 (dynactin subunit 1)
- RNASE1 (ribonuclease A family member 1, pancreatic)
- SLTM (SAFB like transcription modulator)
- SLAIN1 (SLAIN family member 1)
- NUMA1 (nuclear mitotic apparatus protein 1)
- TOGARAM1 (TOG array regulator of axonemal microtubules 1)
- CKAP5 (cytoskeleton associated protein 5)
- PDE4DIP (phosphodiesterase 4D interacting protein)
- HSPA1A (heat shock protein family A (Hsp70) member 1A)
- CLASP1 (cytoplasmic linker associated protein 1)
- NAV3 (neuron navigator 3)
- ARL2 (ARF like GTPase 2)
- PSRC1 (proline and serine rich coiled-coil 1)
- VTA1 (vesicle trafficking 1)
- SKA1 (spindle and kinetochore associated complex subunit 1)
- ANKRD53 (ankyrin repeat domain 53)
- FES (FES proto-oncogene, tyrosine kinase)
- GIT1 (GIT ArfGAP 1)

Link: http://amigo.geneontology.org/amigo/term/GO:0031116
